# rRNA pseudouridine synthesis

Organism: Aspergillus nidulans FGSC A4
Source: Gene Ontology annotations
Aspect: biological process
Evidence codes: IBA biological aspect of ancestor

The intramolecular conversion of uridine to pseudouridine in an rRNA molecule.

Genes annotated directly (3):
- cbf5 (pseudouridine synthase swoC): involved in, IBA
- ANIA_00695 (uncharacterized protein): involved in, IBA
- ANIA_08254 (snoRNP complex protein nop10): involved in, IBA

Further genes annotated to more specific terms (5):
ANIA_00984, ANIA_05711, ANIA_08724, ANIA_10712, ANIA_10936

Identifier: GO:0031118
Parent terms: is a rRNA modification; is a pseudouridine synthesis
Child terms with annotated genes: snoRNA guided rRNA pseudouridine synthesis (2); enzyme-directed rRNA pseudouridine synthesis (3)
